Organism: Mus musculus
Source: Gene Ontology annotations
Aspect: biological process
Evidence codes: IBA biological aspect of ancestor; IEA electronic annotation; IGI genetic interaction; IMP mutant phenotype; ISO sequence orthology; ISS sequence or structural similarity

Genes annotated directly (11):
- Armc10 (armadillo repeat containing 10): involved in, ISO
- Cep63 (centrosomal protein 63): acts upstream of or within, IGI with Trp53 (occurs in neural stem cell; occurs in cerebral cortex; negatively regulates intrinsic apoptotic signaling pathway by p53 class mediator) PMID:26158450
- Kdm1a (lysine (K)-specific demethylase 1A): involved in, IEA; ISO
- Mdm2 (MDM2 proto-oncogene): involved in, IBA; IEA; ISO
- Mdm4 (MDM4 regulator of p53): involved in, IMP PMID:12101245
- Ppef1 (protein phosphatase with EF hand calcium-binding domain 1): involved in, ISS; IEA; ISO
- Prkn (parkin RBR E3 ubiquitin protein ligase): involved in, IEA; ISO
- Pttg1ip (pituitary tumor-transforming 1 interacting protein): acts upstream of or within, ISO
- Rrm2b (ribonucleotide reductase M2 B (TP53 inducible)): acts upstream of or within, IMP PMID:12858174
- Rrn3 (RRN3 RNA polymerase I transcription factor homolog (yeast)): acts upstream of or within, IMP (negatively regulates intrinsic apoptotic signaling pathway by p53 class mediator) PMID:15989966
- Sh3glb1 (SH3-domain GRB2-like B1 (endophilin)): involved in, IMP PMID:24523556

Further genes annotated to more specific terms (12):
Cd44, Zfp385a, Ell3, Cd74, Mif, Marchf7, Triap1, Muc1, Atad5, Bdkrb2, Bcl2l12, Sirt1

GO term: negative regulation of intrinsic apoptotic signaling pathway by p53 class mediator
Any process that stops, prevents or reduces the frequency, rate or extent of intrinsic apoptotic signaling pathway by p53 class mediator.
Identifier: GO:1902254
Synonyms: down regulation of intrinsic apoptotic signaling pathway by p53 class mediator; down regulation of intrinsic apoptotic signaling pathway by signal transduction by p53 class mediator; down-regulation of intrinsic apoptotic signaling pathway by p53 class mediator; down-regulation of intrinsic apoptotic signaling pathway by signal transduction by p53 class mediator; downregulation of intrinsic apoptotic signaling pathway by p53 class mediator; downregulation of intrinsic apoptotic signaling pathway by signal transduction by p53 class mediator
Parent terms: is a negative regulation of signal transduction by p53 class mediator; is a regulation of intrinsic apoptotic signaling pathway by p53 class mediator; is a negative regulation of intrinsic apoptotic signaling pathway
Regulates: negatively regulates intrinsic apoptotic signaling pathway by p53 class mediator
Child terms with annotated genes: negative regulation of intrinsic apoptotic signaling pathway in response to DNA damage by p53 class mediator (12); negative regulation of intrinsic apoptotic signaling pathway in response to osmotic stress by p53 class mediator (1)
